# Carbon Monoxide Poisoning

Organism: Homo sapiens
Source: Rat Genome Database disease ontology annotations
Evidence codes: ISO sequence orthology

Toxic asphyxiation due to the displacement of oxygen from oxyhemoglobin by carbon monoxide.

Genes annotated directly (5):
- MBP (myelin basic protein): ISO PMID:23146304
- HMOX1 (heme oxygenase 1): ISO PMID:19520142; ISO PMID:20422170
- NOS1 (nitric oxide synthase 1): ISO PMID:14761684
- CHRNA3 (cholinergic receptor nicotinic alpha 3 subunit): ISO PMID:24704181
- XDH (xanthine dehydrogenase): ISO PMID:17433579; ISO PMID:8248931

Identifier: DOID:9003420
Synonyms: Carbon Monoxide Poisonings; Illuminating Gas Poisoning; Illuminating Gas Poisonings
Parent terms: is a Gas Poisoning
